# eye photoreceptor precursor cell

Organism: Drosophila melanogaster
Source: Alliance of Genome Resources curated wild-type expression

Immature neuron of the eye disc that will develop into one of the photoreceptors (R1-R8) of the adult eye.

Genes expressed here (5):
- sev (sevenless): (third instar larval stage, in situ reporter) PMID:11874922
- Mmp2 (Matrix metalloproteinase 2): (third instar larval stage, in situ reporter) PMID:31690598
- eEF2 (eukaryotic translation elongation factor 2): (third instar larval stage, in situ reporter) PMID:31690598
- Kr (Kruppel): (embryonic stage, immunohistochemistry) PMID:26769100
- Ten-m (Tenascin major): (third instar larval stage, immunohistochemistry) PMID:17685476

Further genes annotated to more specific terms (9):
caps, E(spl)mdelta-HLH, pnt, psq, ro, salm, sens, seq, twit

Identifier: FBbt:00048002
Synonyms: developing photoreceptor; future photoreceptor; immature eye photoreceptor
Parent terms: is a larval neuron; is a immature neuron; part of ommatidial precursor cluster
Child terms with annotated genes: photoreceptor R1 precursor cell (1); photoreceptor R2 precursor cell (3); photoreceptor R3 precursor cell (3); photoreceptor R4 precursor cell (3); photoreceptor R5 precursor cell (2); photoreceptor R6 precursor cell (1); photoreceptor R7 precursor cell (4); photoreceptor R8 precursor cell (5)
